# retinal dystrophy with leukodystrophy

Organism: Rattus norvegicus
Source: Alliance of Genome Resources disease annotations
Evidence codes: IEA electronic annotation

A peroxisomal disease that is characterized by a peroxisomal enzyme deficiency caused by impaired very long chain fatty acid (VLCFA) metabolism and that has material basis in homozygous mutation in the ACBD5 gene on chromosome 10p12.

Associated genes (1):
- Acbd5 (acyl-CoA binding domain containing 5): implicated via orthology, IEA based on ACBD5 (Hsa), Acbd5 (Mmu)

Identifier: DOID:0080946
Synonyms: ACBD5 deficiency; RDLKD
Parent terms: is a autosomal recessive disease; is a leukodystrophy; is a retinal disease; is a peroxisomal disease
